allantoinase activity
Dictyostelium discoideum, Gene Ontology annotations

Catalysis of the reaction: allantoin + H2O = allantoate.

Identifier: GO:0004038
Parent terms: is a hydrolase activity, acting on carbon-nitrogen (but not peptide) bonds, in cyclic amides
Aspect: molecular function
Evidence codes: IBA biological aspect of ancestor; IEA electronic annotation; ISS sequence or structural similarity

Genes annotated directly (2):
- allB1 (hypothetical protein): enables, IEA; ISS; IBA
- allB2 (hypothetical protein): enables, IEA; ISS; IBA
